# inherited metabolic disorder

Organism: Homo sapiens
Source: Harmonizome dataset DISEASES Curated Gene-Disease Association Evidence Scores
Set type: disease
Association: gene-disease associations by integrating evidence from manual literature curation
Measurement: association by literature curation

A disease of metabolism that has _material_basis_in enzyme deficiency or accumulation of enzymes or toxins which interfere with normal function due to inhertied enzyme abnormality. (Human Disease Ontology, DOID_655)

Genes (272):
AASS, ABCA1, ABCC2, ABCC8, ABHD5, AGA, AGL, AGXT, AHCY, ALAD, ALAS2, ALDH5A1, ALDOA, ALDOB, ALG1, ALG11, ALG12, ALG13, ALG2, ALG3, ALG6, ALG8, ALG9, AMT, ANGPTL3,
APOB, APOC2, APOE, ARG1, ARSA, ARSB, ASAH1, ASL, ASS1, ATP13A2, ATP7A, ATP7B, B3GLCT, B4GALT1, BCKDHA, BCKDHB, BTD, CACNA1S, CAT, CBS, CLN3, CLN5, CLN6, CLN8, COG1,
COG4, COG5, COG6, COG7, COX10, COX15, COX6B1, COXFA4, CPOX, CTNS, CTSD, CTSF, CYP27A1, D2HGDH, DBT, DDOST, DHCR7, DLAT, DNA2, DNAJC5, DOLK, DPAGT1, DPM1, DPM2, DPM3,
DPYD, ENO3, ETFA, ETFB, ETFDH, FAH, FASTKD2, FECH, FOXRED1, FUCA1, G6PC1, G6PD, GAA, GALC, GALE, GALK1, GALNS, GALT, GATM, GBA1, GBE1, GCDH, GCH1, GCK, GLA,
GLB1, GLDC, GLUD1, GM2A, GNE, GNMT, GNPTAB, GNPTG, GNS, GRHPR, GRN, GUSB, GYG1, GYS2, HADH, HAL, HAMP, HEXA, HEXB, HFE, HGD, HGSNAT, HJV, HLCS, HMBS,
HNF1A, HNF4A, HPD, HPRT1, HYAL1, IDH2, IDS, IDUA, IVD, KCNJ11, L2HGDH, LAMP2, LCAT, LCT, LDHA, LDLRAP1, LIPA, LPL, LRPPRC, MAN2B1, MANBA, MAT1A, MCCC1, MCCC2, MCEE,
MCM6, MCOLN1, MFSD8, MGAT2, MGME1, MMAA, MMAB, MMADHC, MMUT, MPDU1, MPI, MTFMT, MTHFR, MTR, MTRR, MTTP, MVK, NAGLU, NDUFA1, NDUFA10, NDUFA11, NDUFA12, NDUFA2, NDUFAF2, NDUFAF5,
NDUFS1, NDUFS2, NDUFS3, NDUFS4, NDUFS7, NDUFS8, NDUFV1, NGLY1, NPC1, NPC2, NUS1, OTC, PAH, PCCA, PCCB, PCSK9, PDHA1, PDHB, PDHX, PDP1, PDSS2, PEX1, PEX10, PEX11B, PEX12,
PEX13, PEX14, PEX16, PEX19, PEX2, PEX26, PEX3, PEX5, PEX6, PEX7, PFKM, PGAM2, PGM1, PHGDH, PHKA1, PHKA2, PHKB, PHKG2, PHYH, PMM2, POLG, POLG2, PPOX, PPT1, PRKAG2,
PRNP, PSAP, PTS, PYGL, PYGM, QDPR, RFT1, RRM2B, SCN4A, SCO1, SCO2, SDHA, SERPINA1, SGSH, SLC16A1, SLC22A5, SLC25A1, SLC25A13, SLC25A15, SLC25A4, SLC35A1, SLC35A2, SLC35C1, SLC37A4, SLC3A1,
SLC40A1, SLC7A9, SMPD1, SRD5A3, STT3A, STT3B, SUGCT, SUMF1, SURF1, TACO1, TAFAZZIN, TAT, TFR2, TIMM8A, TMEM165, TPP1, TWNK, TYMP, UCP2, UGT1A1, UROD, UROS
